microRNA set: DLL1
Species: Homo sapiens
Database: miEAA, miRTarBase mature

microRNAs (3):
- hsa-miR-130b-3p
- hsa-miR-335-5p
- hsa-miR-34a-5p
